Organism: Homo sapiens
Source: Harmonizome dataset GWASdb SNP-Phenotype Associations
Set type: phenotype
Association: gene-phenotype associations by manual GWAS curation
Measurement: genetic association by data aggregation from genome-wide association and other genetic association studies

Genes (84):
- FGFR2 (fibroblast growth factor receptor 2)
- CHRNA3 (cholinergic receptor nicotinic alpha 3 subunit)
- KITLG (KIT ligand)
- MSMB (microseminoprotein beta)
- SMAD7 (SMAD family member 7)
- CDK10 (cyclin dependent kinase 10)
- HYKK (hydroxylysine kinase)
- ALDH2 (aldehyde dehydrogenase 2 family member)
- ADH1B (alcohol dehydrogenase 1B (class I), beta polypeptide)
- ITGA6 (integrin subunit alpha 6)
- IRF4 (interferon regulatory factor 4)
- IKZF1 (IKAROS family zinc finger 1)
- ARID5B (AT-rich interaction domain 5B)
- HNF1B (HNF1 homeobox B)
- BARD1 (BRCA1 associated RING domain 1)
- TERT (telomerase reverse transcriptase)
- PIGU (phosphatidylinositol glycan anchor biosynthesis class U)
- PDLIM5 (PDZ and LIM domain 5)
- CDKN2B-AS1 (CDKN2B and CDKN2A antisense cis and trans regulatory RNA 1)
- CASC15 (cancer susceptibility 15)
- TYR (tyrosinase)
- BAK1 (BCL2 antagonist/killer 1)
- GABBR1 (gamma-aminobutyric acid type B receptor subunit 1)
- RTEL1 (regulator of telomere elongation helicase 1)
- PADI6 (peptidyl arginine deiminase 6)
- APOM (apolipoprotein M)
- POLR1HASP (POLR1H antisense, pseudogene)
- CLPTM1L (CLPTM1 like)
- ACOXL (acyl-CoA oxidase like)
- PSCA (prostate stem cell antigen)
- NR5A2 (nuclear receptor subfamily 5 group A member 2)
- EEFSEC (eukaryotic elongation factor, selenocysteine-tRNA specific)
- SLC22A3 (solute carrier family 22 member 3)
- SP140 (SP140 nuclear body protein)
- POU2AF3 (POU class 2 homeobox associating factor 3)
- EMBP1 (embigin pseudogene 1)
- LMTK2 (lemur tail kinase 2)
- PLA2G6 (phospholipase A2 group VI)
- FARP2 (FERM, ARH/RhoGEF and pleckstrin domain protein 2)
- TNFRSF19 (TNF receptor superfamily member 19)
- LSP1 (lymphocyte specific protein 1)
- PRKD2 (protein kinase D2)
- RHPN2 (rhophilin Rho GTPase binding protein 2)
- EHBP1 (EH domain binding protein 1)
- PHLDB1 (pleckstrin homology like domain family B member 1)
- MECOM (MDS1 and EVI1 complex locus)
- CDH1 (cadherin 1)
- THADA (THADA armadillo repeat containing)
- RNF146 (ring finger protein 146)
- ITGA9 (integrin subunit alpha 9)
- MAP1LC3B2 (microtubule associated protein 1 light chain 3 beta 2)
- COL1A1 (collagen type I alpha 1 chain)
- CTBP2 (C-terminal binding protein 2)
- RAD51B (RAD51 paralog B)
- MT1A (metallothionein 1A)
- CEBPE (CCAAT enhancer binding protein epsilon)
- ZNF230 (zinc finger protein 230)
- MTAP (methylthioadenosine phosphorylase)
- TNRC6B (trinucleotide repeat containing adaptor 6B)
- TGM5 (transglutaminase 5)
- ACTA2 (actin alpha 2, smooth muscle)
- LINC00299 (long independently transcribed non-coding RNA 299)
- EIPR1 (EARP complex and GARP complex interacting protein 1)
- JAZF1 (JAZF zinc finger 1)
- CTDSPL (CTD small phosphatase like)
- UCK2 (uridine-cytidine kinase 2)
- RYR2 (ryanodine receptor 2)
- ABCC4 (ATP binding cassette subfamily C member 4 (PEL blood group))
- PKHD1 (PKHD1 ciliary IPT domain containing fibrocystin/polyductin)
- RBMS3 (RNA binding motif single stranded interacting protein 3)
- KCNE4 (potassium voltage-gated channel subfamily E regulatory subunit 4)
- HAPLN1 (hyaluronan and proteoglycan link protein 1)
- CPEB1 (cytoplasmic polyadenylation element binding protein 1)
- ST6GALNAC3 (ST6 N-acetylgalactosaminide alpha-2,6-sialyltransferase 3)
- SDCCAG8 (SHH signaling and ciliogenesis regulator SDCCAG8)
- KCNMB2 (potassium calcium-activated channel subfamily M regulatory beta subunit 2)
- FBN1 (fibrillin 1)
- GRIK1 (glutamate ionotropic receptor kainate type subunit 1)
- SPATA22 (spermatogenesis associated 22)
- IL1RAP (interleukin 1 receptor accessory protein)
- HCN1 (hyperpolarization activated cyclic nucleotide gated potassium channel 1)
- PARD3 (par-3 family cell polarity regulator)
- CEMIP (cell migration inducing hyaluronidase 1)
- HLA-F (major histocompatibility complex, class I, F)

Gene list: abnormality of the nasopharynx
The nasopharynx (nasal part of the pharynx) lies behind the nose and above the level of the soft palate. (Human Phenotype Ontology, HP_0001739)
Link: http://jjwanglab.org/gwasdb/gwasdb2/gwasdb2/go_trait/HP:0001739
